negative regulation of keratinocyte differentiation
Sus scrofa, Gene Ontology annotations

Any process that stops, prevents, or reduces the frequency, rate or extent of keratinocyte differentiation.

Identifier: GO:0045617
Synonyms: down regulation of keratinocyte differentiation; down-regulation of keratinocyte differentiation; downregulation of keratinocyte differentiation
Parent terms: is a negative regulation of epidermal cell differentiation; is a regulation of keratinocyte differentiation; is a negative regulation of multicellular organismal process
Regulates: negatively regulates keratinocyte differentiation
Aspect: biological process
Evidence codes: IEA electronic annotation

Genes annotated directly (2):
- EXTL3 (exostosin like glycosyltransferase 3): involved in, IEA
- SHOC2 (SHOC2 leucine rich repeat scaffold protein): involved in, IEA
